Organism: Homo sapiens
Source: CellMarker 2.0
Tissue: Bile duct
Condition: normal

Marker genes (2):
- CD8A (CD8 subunit alpha): experiment (PMID 34495298)
- CD274 (CD274 molecule): experiment (PMID 34495298)

Cell type: T cell, Bile duct
Cell Ontology: CL:0000084
Papers: Autoimmunity affecting the biliary tract fuels the immunosurveillance of cholangiocarcinoma. The Journal of experimental medicine 2021 (PMID 34495298)
